Organism: Homo sapiens
Source: ChEA3 tissue library, other lower GI
Content: genes co-expressed with the factor in samples of this tissue

Co-expressed genes (300):
RAB6A, MTMR10, RALGAPB, CLDND1, ABI1, UBE2J1, RANBP9, CTD-2010I16.1, ETF1, SERINC3, UBQLN1, EOGT, CCDC50, RAB10, ZC3H7A, UBE2G1, CCDC6, C5orf22, BICRAL, ADAM9, KCTD9, TRAK2, PPTC7, VAMP3, UBL3,
FHIP2A, ACTR3, OXSR1, PAK2, GNA13, AL022067.1, KLF9, AIDA, SLC9D1, NIPAL2, SLC25A43, GOLGA5, WWP1, BTBD1, PRKAA1, AP1G1, SERINC1, SLC35A5, SLC7A6, ZMPSTE24, MMGT1, MTM1, RNF11, CHUK, ZNF41,
HIGD1A, OSBPL3, MAPK6, FBXL3, ACER3, RINT1, ITM2B, RRAGC, MARF1, CTSO, PDCD6IP, YPEL5, KPNA1, HERPUD2, GABRR2, MOSPD2, RNF38, CNOT8, CAPN2, PICALM, MEF2A, RNF6, CSRNP2, SEC24B, TMEM181,
ASAP2, WAC, SLC71A1, UBE2D3, ACADSB, TBC1D23, RAB12, UGP2, MTRR, C6orf120, NT5C2, AK3, ETV3, NSF, EFR3A, PRKAB2, PTPN12, WDR26, PRKCI, ATP2A2, CTBS, HPS3, IFNAR1, NIPA1, KAT2B,
VAMP7, AC005517.3, CCSER2, TFG, IPO8, ZBTB21, TJP1, TOR1AIP1, C5orf15, KCTD3, GBE1, CCNYL1, WDR47, SLC41A2, NR1D2, KPNA4, SC5D, STRADB, SLC19A2, PAQR3, TAB2, SPTLC1, PLEKHA8, ENTPD4, ANKRD28,
ATXN7, TMED2, OSGIN2, PAFAH1B1, DDX3X, MCFD2, CLIP4, UBE4A, CAPRIN1, ZXDB, COG6, SERPINB8, TMX2P1, USO1, PPP3R1, NPEPPS, SEPTIN10, BNIP2, SCYL2, TSSK4, MARCHF5, EPS8, CDV3, ZFP3, TBK1,
TWF1, OGA, SYNJ1, NCOA3, SLC38A2, ITFG1, SS18, EFCAB14, COG3, C21orf140, PITPNB, RAPH1, MTMR6, CUL3, PRDM10, PLPP6, ATAD1, PPP3CB, ZKSCAN8, PYROXD1, TAF5L, MAN2A1, TMX3, SYTL5, ATMIN,
ARNT, MAPK8, RBL2, SH3GLB1, STK38, AGO4, SOCS5, ABCD3, SLC25A24, LYARP1, ADAM17, SACM1L, MCU, TAS2R5, MTFR1, BPNT2, EXOC8, SARAF, RP11-835E18.4, EGLN1, ZBTB2, ADAM10, TMEM87B, PTPN11, POLR2M,
GRB10, IQGAP1, AUH, LRP11, KLHL2, SHLD2, AFF1, NEK7, ARHGAP42, FZD6, SNX6, RHBDD1, DLD, RHOQ, CREBL2, SLAIN2, CMPK1, PIP5K1A, SLC71A2, EIF2A, TBC1D15, WDR44, PPP4R3A, GPR137B, YWHAZ,
RNF19A, TNKS2, KIFBP, TENT2, ERMP1, NFAT5, GRSF1, GNAI1, VAMP4, STRN, IDE, B3GNT2, RASA1, RNF139, RAB5A, RHOT1, GSK3B, TEAD1, CPOX, FCHO2, LYSMD3, ATP6AP2, SPIRE1, TMED5, ARHGAP29,
MAP3K7, CEP120, GSPT1, TRAPPC11, CDC73, MAP1LC3B, SPART, CALM2P2, PPP2CB, TRMT1L, SLC49A4, LMBRD1, ZBTB1, HNRNPH1P1, TTC13, ATP6V1C1, IKZF5, FASTKD1, NECAP1, ASXL2, CD46, OPA1, DCTN4, YWHAG, RP13-104F24.1,
SOS1, SEC24D, MAP4K5, ZDHHC6, SOAT1, LIG4, HIBADH, BTBD10, PPP1R3D, OSBPL9, RNF14, AC009963.3, EIF5, STXBP3, VAPA, CSGALNACT2, PTPN21, PRPS1P2, SLC9A6, HIF1A, C2CD2, UBP1, PIGK, RC3H2, AFF4

Transcription factor: NFE2L2 (NFE2 like bZIP transcription factor 2)
